Organism: Homo sapiens
Source: Harmonizome dataset GeneRIF Biological Term Annotations
Set type: biological term
Association: gene-biological term associations from literature-supported statements describing functions of genes
Measurement: association by literature curation

Genes (54):
- ACKR3 (atypical chemokine receptor 3)
- ACTA1 (actin alpha 1, skeletal muscle)
- ACTA2 (actin alpha 2, smooth muscle)
- ADAM12 (ADAM metallopeptidase domain 12)
- BMP2 (bone morphogenetic protein 2)
- CD4 (CD4 molecule)
- CXCL12 (C-X-C motif chemokine ligand 12)
- CXCR4 (C-X-C motif chemokine receptor 4)
- CYP19A1 (cytochrome P450 family 19 subfamily A member 1)
- DKK1 (dickkopf Wnt signaling pathway inhibitor 1)
- ESRRA (estrogen related receptor alpha)
- FGF2 (fibroblast growth factor 2)
- FOXP3 (forkhead box P3)
- HDAC6 (histone deacetylase 6)
- HIF1A (hypoxia inducible factor 1 subunit alpha)
- HLA-G (major histocompatibility complex, class I, G)
- IFNB1 (interferon beta 1)
- IGF1 (insulin like growth factor 1)
- IL17A (interleukin 17A)
- IL6 (interleukin 6)
- ITGA1 (integrin subunit alpha 1)
- ITGB1 (integrin subunit beta 1)
- ITLN1 (intelectin 1)
- KDR (kinase insert domain receptor)
- KLF2 (KLF transcription factor 2)
- LEP (leptin)
- MBD6 (methyl-CpG binding domain protein 6)
- MIR196A1 (microRNA 196a-1)
- MIR21 (microRNA 21)
- MIR22 (microRNA 22)
- MIR486-1 (microRNA 486-1)
- MIR486-2 (microRNA 486-2)
- MRTFA (myocardin related transcription factor A)
- MYD88 (MYD88 innate immune signal transduction adaptor)
- NAMPT (nicotinamide phosphoribosyltransferase)
- NOS1 (nitric oxide synthase 1)
- NPY (neuropeptide Y)
- NRG1 (neuregulin 1)
- NTF3 (neurotrophin 3)
- PAK2 (p21 (RAC1) activated kinase 2)
- PDGFA (platelet derived growth factor subunit A)
- PDGFB (platelet derived growth factor subunit B)
- PIK3CG (phosphatidylinositol-4,5-bisphosphate 3-kinase catalytic subunit gamma)
- POU5F1 (POU class 5 homeobox 1)
- SAA1 (serum amyloid A1)
- SFRP4 (secreted frizzled related protein 4)
- SPP1 (secreted phosphoprotein 1)
- TGFB1 (transforming growth factor beta 1)
- TLR4 (toll like receptor 4)
- TNF (tumor necrosis factor)
- TNFRSF12A (TNF receptor superfamily member 12A)
- TNFSF13 (TNF superfamily member 13)
- VEGFA (vascular endothelial growth factor A)
- WNT5A (Wnt family member 5A)

Set: tissuederived
